GO term: storage vacuole
Species: Gallus gallus
Database: Gene Ontology annotations
Description: A vacuole that functions primarily in the storage of materials, including nutrients, pigments, waste products, and small molecules.
Identifier: GO:0000322
Parent terms: is a vacuole
Aspect: cellular component
Evidence codes: IEA electronic annotation

Genes annotated directly (2):
- ARHGEF7 (Rho guanine nucleotide exchange factor 7): located in, IEA
- CDC42 (cell division cycle 42): located in, IEA
